cellular response to diacyl bacterial lipopeptide (GO:0071726)
Homo sapiens, miEAA, GO Annotations mature

microRNAs (1):
hsa-miR-105-5p
